Organism: Gallus gallus
Source: miEAA, miRBase Seed family mature

microRNAs (1):
- gga-miR-96-3p

microRNA set: AAUUAUG
